Organism: Homo sapiens
Source: miEAA, GO Annotations indirect mature

microRNAs (44):
- hsa-miR-423-3p
- hsa-miR-940
- hsa-let-7b-5p
- hsa-miR-342-5p
- hsa-miR-324-3p
- hsa-miR-6808-5p
- hsa-miR-4763-3p
- hsa-miR-6893-5p
- hsa-miR-124-3p
- hsa-miR-92b-3p
- hsa-miR-425-5p
- hsa-miR-877-3p
- hsa-miR-92a-3p
- hsa-miR-488-3p
- hsa-miR-16-5p
- hsa-miR-320a-3p
- hsa-miR-155-5p
- hsa-miR-5197-5p
- hsa-miR-4768-3p
- hsa-miR-7-5p
- hsa-miR-378a-5p
- hsa-miR-7160-5p
- hsa-miR-769-3p
- hsa-miR-490-3p
- hsa-miR-4649-3p
- hsa-miR-484
- hsa-miR-665
- hsa-miR-7150
- hsa-miR-1207-5p
- hsa-miR-151a-3p
- hsa-miR-18a-3p
- hsa-miR-455-3p
- hsa-miR-873-5p
- hsa-miR-19b-3p
- hsa-miR-615-3p
- hsa-miR-186-5p
- hsa-miR-4736
- hsa-miR-1827
- hsa-miR-3914
- hsa-miR-4722-5p
- hsa-let-7c-5p
- hsa-miR-340-3p
- hsa-miR-222-3p
- hsa-miR-7851-3p

microRNA set: viral translational termination-reinitiation (GO:0075525)
